Gene set: sterol binding (GO:0032934)
Species: Drosophila melanogaster
Database: FlyEnrichr library GO Molecular Function 2018
Set type: genes annotated to a Gene Ontology molecular function

Genes (12):
- CG3860 (uncharacterized protein)
- Npc2g (Niemann-Pick type C-2g)
- Npc2b (Niemann-Pick type C-2b)
- Npc2c (Niemann-Pick type C-2c)
- Npc2h (Niemann-Pick type C-2h)
- Npc2f (Niemann-Pick type C-2f)
- Orp8 (Oxysterol-binding protein-related protein 8)
- Osbp (Oxysterol binding protein)
- Npc2d (Niemann-Pick type C-2d)
- Npc2e (Niemann-Pick type C-2e)
- mGluR (metabotropic Glutamate Receptor)
- Npc2a (Niemann-Pick type C-2a)
